# Hereditary motor and sensory neuropathy with optic atrophy (disorder)

Organism: Homo sapiens
Source: DisGeNET, all sources
Class: Disease or Syndrome

Score 0.3 or more (2):
- MFN2 (mitofusin 2)
- SLC25A46 (solute carrier family 25 member 46)

Score below 0.1, mostly text-mined (5):
KIF1B, TIMM8A, FDXR, FXN, SPG7

UMLS: C0393807
